GO term: axonal growth cone
Species: Danio rerio
Database: Gene Ontology annotations
Description: The migrating motile tip of a growing nerve cell axon.
Identifier: GO:0044295
Synonyms: axon growth cone
Parent terms: is a growth cone
Aspect: cellular component
Evidence codes: IBA biological aspect of ancestor; IDA direct assay; IMP mutant phenotype; ISS sequence or structural similarity

Genes annotated directly (7):
- myo10l3 (myosin X, like 3): is active in, IBA
- myo10l1 (myosin X, like 1): is active in, IMP PMID:31476133; IBA
- l1camb (L1 cell adhesion molecule, paralog b): located in, ISS
- myo9aa (myosin IXAa): is active in, IBA
- shtn1 (shootin 1): is active in, IBA | located in, ISS
- l1cama (L1 cell adhesion molecule, paralog a): located in, ISS
- snphb (syntaphilin b): located in, IDA PMID:31481398
